Organism: Mus musculus
Source: MSigDB 2026.2.Mm, Mammalian Phenotype Ontology

Members (26):
Amelx, Ascl5, Bcl11b, Chuk, Ctnnb1, Dlx5, Eda, Edar, Edaradd, Evc2, Fam20a, Fam20c, Fgf10, Gata3, Gja1, Grem2, Irx1, Itga11, Lmna, Lrp6, Mmp14, Nectin1, Ostm1, Runx2, Sp6,
Wnt10a

Gene set: MP_MICRODONTIA
abnormal reduction in the size of one or more teeth
Exact source: MP:0030088
